Organism: Mus musculus
Source: Alliance of Genome Resources disease annotations
Evidence codes: IEA electronic annotation

Associated genes (1):
- Igfbp3 (insulin-like growth factor binding protein 3): marker via orthology, IEA based on IGFBP3 (Hsa)

Disease: tonsillitis
An upper respiratory tract disease which is characterized by inflammation of the tonsils resulting from bacterial (Group A streptococcus) and viral (Epstein-Barr virus, adenovirus) infections. Symptoms include a severe sore throat, painful or difficult swallowing, coughing, headache, myalgia, fever and chills.
Identifier: DOID:10456
Synonyms: chronic tonsillitis; throat infection - tonsillitis; Tonsillitides
Parent terms: is a pharyngitis; is a upper respiratory tract disease
